# NEURODEVELOPMENTAL DISORDER WITH CEREBELLAR HYPOPLASIA AND SPASTICITY

Organism: Rattus norvegicus
Source: Rat Genome Database disease ontology annotations
Evidence codes: ISO sequence orthology

Genes annotated directly (1):
- Ints8 (integrator complex subunit 8): ISO from OMIM; ISO from ClinVar PMID:25741868

Identifier: DOID:9009083
Synonyms: INTS8-RELATED CONDITION; NEDCHS
Parent terms: is a cerebellar hypoplasia; is a Neurodevelopmental Disorders; is a Muscle Spasticity
